citryl-CoA lyase activity
Escherichia coli K-12, Gene Ontology annotations

Catalysis of the reaction: (3S)-citryl-CoA = acetyl-CoA + oxaloacetate.

Identifier: GO:0008816
Parent terms: is a oxo-acid-lyase activity
Aspect: molecular function
Evidence codes: IEA electronic annotation

Genes annotated directly (1):
- citE (citrate lyase beta subunit): enables, IEA
